double-stranded DNA endonuclease activity (GO:1990238)
Homo sapiens, miEAA, GO Annotations indirect mature

microRNAs (23):
hsa-miR-105-5p hsa-miR-1283 hsa-miR-130a-3p hsa-miR-130b-3p hsa-miR-186-5p hsa-miR-301a-3p hsa-miR-301b-3p hsa-miR-3616-5p hsa-miR-3666 hsa-miR-4295 hsa-miR-454-3p hsa-miR-4694-3p hsa-miR-4729 hsa-miR-4795-5p hsa-miR-519a-3p hsa-miR-519b-3p hsa-miR-519c-3p hsa-miR-548av-3p hsa-miR-548g-3p hsa-miR-5696 hsa-miR-573 hsa-miR-6771-3p hsa-miR-7853-5p
